spermatogenic failure 8
Danio rerio, Alliance of Genome Resources disease annotations

A spermatogenic failure that is characterized by autosomal dominant inheritance of azoospermia or moderate to severe oligozoospermia that has material basis in heterozygous mutation in the NR5A1 gene on chromosome 9q33.

Identifier: DOID:0070169
Synonyms: SPGF8
Parent terms: is a autosomal dominant disease; is a spermatogenic failure
Evidence codes: IEA electronic annotation

Associated genes (2):
- nr5a1b (nuclear receptor subfamily 5, group A, member 1b): implicated via orthology, IEA based on NR5A1 (Hsa)
- nr5a1a (nuclear receptor subfamily 5, group A, member 1a): implicated via orthology, IEA based on NR5A1 (Hsa)
